PPP2R2C (Homo sapiens): relations recorded in MSigDB transcription factor motif sets

PPP2R2C has its expression controlled by ELK1; HAND1; HSF1; JUN; MAFG; MAZ; NF1; NFE2; NFE2L2; STAT1.